Relations of Homo sapiens R3HDM1 in MSigDB transcription factor motif sets, through Pathway Commons

R3HDM1 has its expression controlled by ELK1; GABPA; GABPB2; GATA1; HMX1; HNF1A; MAF; MAZ; MEIS1; NR1H4; OR5I1; PAX4; RXRA; SP1; TAL1; TCF3; YY1.